mmu-miR-1194
Mus musculus, Enrichr library TargetScan microRNA 2017

Set type: predicted targets of a microRNA
Resource: http://www.targetscan.org/

Genes (1952):
2900026A02Rik, A1cf, Aak1, Aasdhppt, Abcb5, Abcc3, Abcc5, Dcc, Abcc9, Abcd2, Abce1, Abcg4, Abhd13, Abhd17c, Abhd5, Abi3bp, Abl2, Ablim1, Abtb2, Acbd3, Ackr2, Ccr9, Acot13, Acsl4, Acsl6, Acsm5,
Actn2, Actr10, Actr3, Acvr1c, Acy3, Adam22, Adamts3, Adamtsl4, Adap1, Adarb2, Adat2, Adcyap1r1, Adgrd1, Adgrg6, Adgrl3, ADH1B, Adhfe1, Adipoq, Adk, Adm, Ado, Adora2a, Adprm, Adra2b, Adtrp,
Afdn, Aff2, Aff3, Aff4, Afg2a, Agap3, Agfg2, Agl, Ago4, Agtr2, Ahr, Aif1l, Airim, Ak1, Akap5, Akap6, Akap7, Akap8, Akt2, Aktip, Aldh1a1, Aldh1l2, Aldh5a1, Aldh7a1, Alkbh8,
Alpk3, Amfr, Ammecr1l, Amot, Amotl2, Anapc11, Anapc16, Angel2, Angptl1, Angptl3, Ank2, Ankib1, Ankrd22, Ankrd23, Ankrd28, Ankrd33b, Ankrd34c, Ankrd40, Ankrd46, Ankrd50, Anln, Anp32a, Antxr2, Ap1g1, Ap2b1,
Ap4e1, Aph1b, Api5, Aplf, Apoa5, Apool, Aprt, Arcn1, Areg, Arf3, Arfgef2, Arhgap19, Arhgap23, Arhgap24, Arhgap26, Arhgap31, Arhgap32, Arhgap5, Arhgap6, Arhgef28, Arhgef3, Arhgef38, Arid2, Arih2, Arl1,
Arl15, ARL17A, Arl5b, Armc1, Armc2, Arnt, Arpc5, Arpin, Arpp19, Arrb1, Arsb, Arsj, Art4, Asah1, Asap1, Asap2, Asb14, Asb5, Asb7, Ascl4, Asf1a, Ash1l, Atat1, Atf2, Atg14,
Atg2b, Atg4b, Atmin, Atp11a, Atp11c, Atp1b4, Atp2b1, Atp2c1, Atp7a, Atp8a1, Atp8b2, Atrx, Atxn1, Atxn10, Atxn1l, Awat2, Azi2, B3galnt1, B3galnt2, B3galt2, B3gnt5, B4galt1, Bach2, Bag5, Baiap2l1,
Baz2a, Bbip1, Bbof1, Bccip, BCL2L2-PABPN1, Bclaf3, Bcr, Bdh1, Bdp1, Bean1, Bend6, Bet1, Bhlhe41, Bloc1s5, Bltp1, Bltp3a, Bmper, Bmpr1b, Bmpr2, Bms1, Boll, Brd1, Brip1, Brwd1, Brwd3,
Bsdc1, Bspry, Btbd9, Btc, Btrc, C11ORF68, C11ORF87, C12ORF56, C14ORF177, C14ORF28, C15ORF41, C16ORF46, C18ORF21, C18ORF25, C18ORF63, C1d, C1ORF105, C1ORF116, C1ORF210, C1ORF56, C1ql1, C1qtnf3, C1qtnf7, C20ORF85, C21ORF62,
C21ORF91, C2ORF69, C2ORF80, C3ORF67, C3ORF70, C4ORF46, C5ORF24, C5ORF63, C6ORF62, C6ORF89, C7ORF49, C8ORF34, C8ORF4, C8ORF46, C9ORF47, Ca12, Ca13, Ca5b, Cacna1e, Cacna2d2, Cacul1, Cadm2, Calcrl, Caln1, Calu,
Camk2d, Capstert, Cpb2, Carf, Casp12, Casp2, Casp3, Casp9, Cast, Cav1, Cav2, Cbfb, Cbl, Cbx3, Ccdc126, Ccdc141, Ccdc152, Ccdc170, Ccdc174, Ccdc18, Ccdc3, Ccdc50, Ccdc71l, Ccdc88a, Ccdc89,
Ccn2, Ccn4, Ccnb1, Ccnb2, Ccng2, Ccnjl, Ccnl2, Ccnt2, Ccnyl1, Ccpg1, Cd180, Cd226, Cd274, Cd2ap, Cd300a, Cd46, Cd59a, Cd68, Cd69, Cd96, Cdc14b, Cdc42bpa, Cdc42ep1, Cdc42ep4, Cdc42se1,
Cdc50b, Cdca4, Cdh5, Cdk14, Cdk5r1, Cdkl2, Celf2, Cep128, Cep350, Cep44, Cep57, Cercam, Ces4a, Cfap44, Cfap68, Cfap77, Champ1, Chchd3, Chd2, Chm, Chml, Chrdl1, Chrna3, Chrna4, Chst11,
Chst13, Chsy1, Cilk1, Cisd2, Clca2, Clcn6, Cldn18, Cldn8, Clec16a, Clec1a, Clec4n, Clic4, Clic5, Clns1a, Clvs1, Clybl, Cmpk2, Cnn3, Cnnm1, Cnot6, Cntd1, Cntfr, Cntnap2, Cog5, Col19a1,
Col3a1, Col4a2, Col4a3, Col4a4, Colgalt1, Commd10, Commd9, Copg2, Cops2, Cops6, Coq2, Coq5, Coro7, Cox11, Cox7b, Cpap, Cpeb3, Cpne8, Cpox, Cpped1, Cpsf2, Cpxm1, Creb1, Creb3l2, Creb5,
Crebbp, Crisp1, Crk, Crls1, Crot, Crtam, Csf1r, Csgalnact1, Csmd3, Cspp1, Csrnp3, Gip, Ctla4, Ctsc, Ctse, Cttnbp2nl, Cul3, Cul5, Cux1, Cxcl14, Cxcr2, CXORF40A, Cyb561d1, Cyb5b, Cyb5d1,
Cyb5rl, Cyp19a1, Cyp1a2, Cyp1b1, Cyp4b1, Cys1, Cysltr2, Cystm1, Cytip, D630045J12Rik, Dapp1, Dars2, Dazap2, Dbt, Dbx2, Dcaf17, Dcaf7, Dcaf8, Dclk1, Dclk2, Dcp1a, Dcun1d5, Dcx, Ddr2, Ddx19a,
Ddx21, Def8, DEFB110, Dennd1b, Derl1, Desi2, Det1, Dgkb, Dhcr7, Dhfr, Dhx35, Dhx40, Dicer1, Dio2, Dip2b, Dipk1a, Diras2, Disc1, Dixdc1, Dlc1, Dlgap2, Dlst, Dlx3, Dmac2l, Dnah5,
Dnaja2, Dnajb1, Dnajb12, Dnajb4, Dnajb7, Dnajc16, Dnajc18, Dnajc21, Dnajc25, Dnajc3, Dnajc4, Dnajc8, Dock4, Dok5, Dok6, Dph3, Dph6, Dpp4, Dpp9, Dpy19l2, Dpy19l3, Drp2, Dram1, Dscam, Dsel,
Dsg1a, Dst, Dtna, Dtwd2, Dtx4, Duox1, Dusp3, Dusp4, Dynlt5, Dyrk2, Ears2, Ebf1, Ecm1, Eda, Ednrb, Eeig2, Efhc2, Efna2, Efnb1, Efnb2, Efr3a, Egf, Egflam, Egln3, Ehhadh,
Ehmt1, Eif1ax, Eif2d, Eif2s1, EIF2S3, Eif3h, Eif3l, Eif5a2, Elavl1, Elf1, Elmo1, Eloc, Emb, Eml5, Enah, Endod1, Enpp1, Ensa, Entpd1, Entpd7, Epb41, Epb41l2, Epb41l4b, Epb41l5, Epdr1,
Epg5, Epha3, Epha5, Epha6, Epha7, Erbb3, Erbin, Erc1, Ereg, Ergic1, Esam, Esco1, Etf1, Ets1, Ets2, Etv1, Exd2, Exoc8, Exosc1, Eya3, Eya4, F2r, Fam107b, FAM133A, Fam13c,
Fam199x, Fam229b, Fam43a, Fam8a1, Fam91a1, Fancd2os, Farp1, Fasn, Fat3, Faxc, Fbln1, Fbxl20, Fbxl7, Fbxo3, Fbxo45, Fbxo46, Fcho2, Fech, Fem1c, Fgf12, Fgf5, Fgf9, Fgfr1, Fgl2, Fgr,
Fhl3, Fibin, Fignl1, Fkbp9, Fktn, Flt1, Fmn1, Fmo2, Fnbp1, Fndc3b, Fndc5, Fnip2, Foxa1, Foxc1, Foxj1, Foxm1, Foxn3, Foxo3, Foxp1, Fryl, Fshb, Fut1, FUT10, Fut4, Fut9,
Fyco1, Rufy3, Fyn, Fzd10, Fzd3, Fzr1, G3bp2, G6pc2, G6pdx, Gabarapl1, Gabra1, Gabrb3, Gabrg1, Gabrr1, GAGE1, Galc, Galnt12, Galnt4, Gatad2b, Gatc, Gch1, Gcnt4, Gcsam, Gdap2, Gdf2, Gdf6,
Gdf9, Gem, Gfra1, Ghdc, Gid8, Gins3, Gipc2, Gk, Gk5, Gldn, Gle1, Gli2, Glipr1, Glis2, Glud1, Gm13377, Gmcl1, Gmds, Gna12, Gnao1, Gnb1l, Gng4, Gngt1, Gnpda2, Gnptab,
Golga3, Golph3, Golph3l, Gon4l, Gon7, Gorab, Gpam, Gpd1l, Gpd2, Gper1, Gpm6b, Gpnmb, Gpr180, Gpr26, Gpr45, Gpr65, Gpr83, Gramd2a, Grb10, Gria1, Grik3, Grm6, Grpel2, Gsk3b, Gstt2,
GSTT2B, Gtf2e2, Gtf2h2, GTF2H2C, GTF2H2C_2, Gtf3c2, Gtf3c4, Gucy1a1, Gucy2f, Gulp1, H4c4, Hadh, Hao1, Hapln1, Has3, Hcfc2, Hcn3, Hcn4, Hdlbp, Hdx, Heatr1, Helz, Hepacam2, Hhex, Hhla1,
Hibch, Hif1a, Hikeshi, Hipk2, HLA-DOB, Hltf, Hmg20a, Hmga2, Hmgb1, Hmgb3, Hmgxb4, Hnf4a, Hnmt, Hnrnpa3, Hnrnpd, Hnrnpul2, Cpd, Hook1, Hook3, Hormad1, Hoxa7, Hoxc13, Hoxc5, Hs2st1, Hs6st2,
Hs6st3, Hspa12b, Hspa9, Hspb7, Hspb8, Htt, Hunk, Hydin, Ice2, Ido1, Ids, Ifi44l, Ifitm1, Ifitm3, Ifna10, Ifngr2, Ifnk, Ift172, Ift54, Ift57, Igdcc4, Igf1, Igf1r, Igfbp5, Ihh,
Ikbip, Ikzf1, Ikzf2, Il10, Il13, Il13ra1, Il18r1, Il1a, Il1rap, Il2, Il20, Il5ra, Il6ra, Ildr2, Ing1, Ing3, Ino80d, Inpp1, Insr, Insyn2a, Ints6, Ints6l, Ipo9, Ippk, Iqce,
Iqch, Irf1, Irf4, Irf6, Irx5, Islr, Isx, Itga1, Itga2, Itga5, Itgal, Itgav, Itgb3, Itgb8, Itih1, Itk, Itm2c, Itpr1, Itsn1, Ivns1abp, Iyd, Jade1, Jade3, Jag1, Jak1,
Jakmip3, Jam3, Jazf1, Jcad, Jmy, Jph1, Jph3, Kalrn, Kank4, Kat7, Kat8, Katnal2, Kbtbd3, Kbtbd8, Kcna1, Kcna3, Kcnc1, Kcne4, Kcnj11, Kcnj16, Kcnj2, Kcnk10, Kcnma1, Kcnmb2, Kcnq3,
Kcnv1, Kctd12, Kctd9, Kdm1b, Kdm4c, Kdm5c, Kdsr, KIAA0040, KIAA0825, KIAA1143, KIAA1324, Kidins220, Kif11, Kif1a, Kif1b, Kif21b, Kif24, Kif3b, Klf10, Klf12, Klf3, Klhl1, Klhl15, Klhl17, Klhl3,
Klhl34, Klhl4, Klhl9, Klrg1, Kmt5b, Kncn, Kpna4, Kpna6, Kras, KRBOX1, Krt80, Krtap19-3, Krtap9-3, Ksr2, Ky, L3mbtl3, Lad1, Lamc1, Lamp3, Lancl2, Larp4b, Lcorl, Lefty1, Lemd2, Lepr,
Lgalsl, Lhfpl1, Lhfpl2, Lhfpl3, Lhx6, Lif, Lifr, Limch1, Limd1, Lims1, Lin28b, Lin54, Lipg, Lix1, Llph, Lman2l, Lmln, Lmo4, Lmo7, Lmtk2, Lonrf2, Lox, Lpar6, Lpgat1, Lpin1, Lpp,
Lpxn, Lrat, Lratd2, Lrit3, Lrp11, Lrp6, Lrrc10, Lrrc32, Lrrc58, Lrrc8b, Lrrc8c, Lrrfip1, Lrrtm2, Lrrtm3, Lsamp, Lss, Ltbp2, Luzp2, Lypd6, Lztr1, Fez1, Macf1, Macrod2, Madd, Magea4,
Magea5, Mageb10-ps, MAGEC1, Magi3, Mal2, Mall, Mamld1, Man1a2, Man1c1, Mansc1, Map1a, Map3k12, Map3k14, Map3k2, Map6, Map7, Map7d3, Map9, Mapk1, Marchf4, Mark1, Mat2a, Mavs, Mbd2, Mbd4,
Mblac2, Mbnl2, Mbtps2, Mcc, Mcfd2, Mcm2, Mcm4, Mcm9, Mcmdc2, Mcph1, Mctp2, Mcts1, Mcur1, Mdfic, Mecp2, Med12l, Med15, Med19, Mef2c, Megf10, Melk, Memo1, Mest, Hgf, Met, Mettl8,
Mettl9, Mfap3l, MFSD4B, Mfsd6, Mga, Mgarp, Mgat3, Mgat4a, Mia3, Micos10, Mid2, Mier1, Miga1, Minpp1, Mipol1, Mitf, Mkln1, Mkrn1, Mkx, Mlec, Mllt3, Mmaa, Mmgt1, Mme, Mmp16,
Mmut, Mnd1, Mob3c, Mob4, Mocs1, Mocs2, Mgat2, Mon1b, Morc3, Morn4, Mospd2, Mospd3, Mpp4, Mpp7, Mpped1, Mras, Mre11a, Mrfap1, MRFAP1L1, Mrpl19, Mrpl22, Mrpl30, Mrpl35, Mrps33, Mrrf,
Ms4a1, Msl2, Msn, Mterf2, Mtfr1, Mtg2, Mthfd2l, Mtmr2, Mtmr6, Mtmr7, Mtpap, Mtrex, Mtrf1, Mtus2, Mtx3, Muc4, Mycbp, Mycbp2, Myef2, Mylip, Mylk4, Mynn, Myo18a, Myo1e, Myo3a,
Mysm1, Myt1, Myzap, Mzt1, N4bp2, Naa38, Naa50, Naa60, Naaa, Nadk2, Nags, Nalf2, Nampt, Nanos1, Nap1l1, Napg, Nars1, Nat1, NAT16, Nbea, Ncam2, Ncbp1, Ncf2, Nckap5, Ncoa4,
Ncoa5, Ncoa7, Ncs1, Ndfip1, Ndfip2, Ndn, Ndrg1, Ndst1, Ndufa6, Nebl, Nedd4, Negr1, Neil3, Nek11, Nek5, Neto2, Nexmif, Nf2, Nfam1, Nfat5, Nfatc1, Nfib, Nfx1, Nfyc, Ngly1,
Ngrn, Nhlrc4, Nhs, Nhsl1, Nicn1, Ninl, Nipal2, Nkain2, Nkiras1, Nlgn1, Nlk, Nmt2, Nnt, Arc, Nol4, Notch2, NOTCH2NL, Nova1, Npas3, Npr3, Nptn, Nr2c2, Nr2e1, Nr2f1, Nr3c1,
Tec, Nr4a3, Nrep, Nrk, Nrxn3, Nsd2, Nsl1, Nsun7, Nt5dc3, Ntrk2, Ntsr1, Nuak1, Nuak2, Nubp1, Nucks1, Nudcd3, Nudt21, Nudt4, Nup50, Nup62cl, Nxph3, Ogn, Ola1, Olig1, Orc4, Osbpl2,
Osbpl3, Osbpl8, Oser1, Osgin2, Otud6b, Oxgr1, Oxr1, Oxsr1, Pabpc4l, Pabpn1, Pacrg, Padi3, Pafah1b2, Paip1, Pakap, Papolg, Paqr7, Pard3b, Parm1, Parp11, Parp3, Parpbp, Parva, Pax6, Pax7,
Pbx1, Pcbp2, Pcbp3, Pcdh1, Pcdh10, Pcdh11x, PCDH11Y, Pcdh19, Pcdh7, Pcdhb10, Pclo, Pcmtd1, Pcmtd2, Pcsk4, Pcsk7, Pctp, Pcyt1b, Pde10a, Pde3b, Pde8b, Pdgfra, Pdik1l, Pdk3, Pdlim2, Pdlim5,
Pdp1, Pdpk1, Pds5b, Pdyn, Peg10, Peli2, Pex13, Pfkfb2, Pgap1, Pgm2l1, Pgr, Phactr2, Phc3, Pheta2, Phf14, Phf20l1, Phf24, Phf7, Phip, Phka2, Phldb2, Phlpp2, Phtf2, Pibf1, Pid1,
Pik3ap1, Pik3c2a, Pik3r1, Pik3r3, Pim1, Pim2, Pirt, Pitpna, Piwil4, Pkhd1, Pkn2, Plac8, Plag1, Plagl1, Plagl2, Plch1, Plcxd2, Plcxd3, Pld1, Pld5, Plekhg2, Plekhg3, Plekhh2, Plekhm3, Plin2,
Plp1, Plscr4, Plxna2, Plxnc1, Pmpcb, Pnisr, PNLIPRP3, Pnp, Pnpt1, Pnrc2, POC1B-GALNT4, Polr1f, Polr2j, Polr2m, Pou2f1, Pou3f2, Ppara, Ppargc1b, Ppl, Ppm1a, Ppm1h, Ppm1l, Ppp1cb, Ppp1r10, Ppp1r12a,
Ppp1r12b, Ppp1r15b, Ppp1r17, Ppp1r2, Ppp1r8, Ppp1r9a, Ppp2r2a, Ppp2r5a, Ppp2r5e, Ppp3cb, Ppp3r1, Ppp4r1, Pptc7, Prc1, Prdm16, Prdx2, Prdx3, Mbp, Prkca, Prkce, Prkci, Prkcq, Prlr, Pros1, Prpf38a,
Prpf6, Prr16, Prr3, Prrc2b, Prrg1, Prrg3, Prrt1, Prrx1, Prss21, Prss23, Prss35, Prss58, Prune1, Prune2, Prx, Psd, Psd2, Psd3, Psen1, Psip1, Psmb11, Psme4, Psmf1, Ptbp3, Ptcd3,
Ptger3, Ptgr3, Ptgs2, Ptp4a3, Ptpa, Ptpra, Ptpre, Ptprj, Ptprt, Ptprz1, Ptrhd1, Pum1, Pura, Purb, Pwwp2a, Pxdn, Pxmp4, Pyroxd1, Qki, Qser1, Rab10, Rab11a, Rab11fip2, Rab12, Rab23,
Rab27b, Rab33b, Rab36, Rab39b, Rab3b, Rab3gap2, Rab3il1, Rab4a, Rab6b, Rab8b, Rab9, Rabl3, Rala, Ralgapa1, Ralgps2, Ranbp10, Ranbp2, Rap1a, Rap1gap2, Rap1gds1, Rap2b, Rapgef5, Rapgef6, Rapgefl1, Raph1,
Rasal2, Rasgef1c, Rasgrp1, Rasgrp2, Rasgrp3, Rb1cc1, Rbbp6, Rbfox1, Rbl1, Rbm27, Rbm33, Rbm39, Rbm4, Rbms2, Rbms3, Rc3h1, Dsc1, Rcn1, Rcan2, Rcc1, Rd3, Rdh10, Pan2, Rdh8, Rdx, Reep3,
Reps2, Rest, Retnlb, Rfk, Rfx5, Rgs18, Rgs5, Rgs6, Rgs7bp, Rgs9bp, Rhbdd1, RHCE, Rhobtb2, Ribc1, Ric8b, Rimbp2, Riok2, Riok3, Ripk1, Ripk2, Rmnd5a, Rnase13, Rnf103, Rnf145, Rnf150,
Rnf169, Rnf19a, Rnf20, Rnf24, Rnf26, Rnmt, Robo2, Rora, Rp9, Rpa1, Rpain, Rpgr, Rpgrip1l, Rprd1b, Rps14, Rps6kb1, Rrp12, Rsad2, Rspo2, Rsrc1, Rsu1, Rtf1, Rtkn2, Rtl5, Rtp1,
Rundc1, Runx1t1, Runx2, Rxra, Ryk, Sac3d1, Sacm1l, Sall3, Samd10, Samsn1, Samtor, Satb1, Saxo2, Saysd1, Sbno1, Sc5d, Scaf11, Scara3, Scml1, Scml4, Scn4b, Scn9a, Scpep1, Scrn1, Scrt2,
Scube2, Scyl3, Sdc2, Sdhaf2, Sdhc, Sdr42e1, Sec14l2, Sec16a, Sec62, Sec63, Selenoi, Sema4d, Sema5a, Senp8, Sephs1, Sepsecs, Septin6, Septin7, Septin8, Serf2, Serp1, Serpinb7, Sestd1, Setbp1, Sez6l,
Sf3b3, Sfrp1, Sgcd, Sgms2, Sh2d4b, Sh3bgrl, Sh3bgrl2, Sh3d19, Sh3glb1, Sh3tc2, Shisa6, Shisa9, Shq1, SIAH1, Sim1, Sim2, Six4, Skap2, Skil, Slain2, Slc10a1, Slc10a7, Slc12a2, Slc12a7, Slc16a12,
Slc16a2, Slc18b1, Slc1a2, Slc25a14, Slc25a22, Slc25a24, Slc25a25, Slc25a30, Slc25a4, Slc25a53, Slc26a4, Slc28a1, Slc29a4, Slc2a12, Slc30a10, Slc30a8, Slc31a1, Slc31a2, Slc35a3, Slc35b4, Slc35f1, Slc35g1, Nat2, Slc38a1, Slc38a10, Slc39a11,
Slc39a7, Slc39a8, Slc39a9, Slc41a1, Slc4a4, Rft1, Slc5a12, Slc5a7, Slc6a16, Slc6a17, Slc6a7, Slc7a11, Slc7a14, Slc8a1, Slc9a6, Slfn5, Slitrk1, Slitrk4, Smad9, Smarcad1, Smarcc1, Smc1a, Smim12, Smim15, SMIM21,
Smim8, Smyd1, Snap23, Snapin, Snrnp48, Sntb2, Snx16, Snx2, Snx20, Snx30, Snx4, Socs4, Sod3, Sorcs1, Sorl1, Sowahd, Sox12, Sox8, Sox9, Sp1, Sp7, Spag9, Sparc, Spata13, Spats2l,
Spen, Spi1, Spink5, Spire1, Spon1, Spopl, Spred2, Sprr4, Spry3, Sptan1, Sptssa, Sqle, Srek1ip1, Srgap1, Srgn, Srrm4, Srsf10, Srsf12, Ssr3, Sstr1, St6gal1, St6gal2, St8sia2, St8sia3, St8sia4,
St8sia6, Stag2, STAG3L4, Stam, Stam2, Stau2, Stc1, Steap4, Stk10, Stk24, Stk26, Stk3, Stmn2, Stom, Stpg2, Strip1, Stx17, Stxbp4, Stxbp5, Styx, Sucla2, Sufu, Sulf1, Sun1, Sun3,
Suv39h2, Sybu, Syne2, Synj1, Synj2, Synpo2, Synpr, Sypl2, Syt4, Sytl4, Szrd1, Szt2, Tab3, Tada1, Tada2b, Taf1, Taf2, Tafa4, Tanc2, Tank, Taok1, Tatdn2, Tax1bp1, Tbc1d2, Tbc1d30,
Tbc1d9, Tbcd, Tbl1xr1, Tbrg1, Tcaf1, Tcea2, Tcf12, Tcf24, Tcf4, Tcf7, Tcf7l2, Tdg, Tdrkh, Tead1, Tecpr2, Tenm1, Tenm2, Tenm4, Tent4b, Tex22, Tfap2c, Tgfbr2, Tgfbr3, Thap2, Thrap3,
Thsd4, Thumpd3, TIAF1, Ticam2, Tigit, Timm8a1, Tinag, Tle4, Tll1, Tlr3, Tm9sf3, Tmcc1, Tmcc3, Tmed10, TMED7-TICAM2, Tmem100, Tmem11, Tmem117, Tmem123, Tmem132b, Tmem139, Tmem140, Tmem151a, Tmem151b, Tmem161b,
Tmem18, Tmem19, Tmem192, Tmem200a, Tmem215, Tmem220, Tmem229a, Tmem245, Tmem255a, TMEM257, Tmem260, Tmem41b, Tmem47, Tmem63c, Tmem64, Tmem65, Tmem68, Tmem86a, Tmf1, Tmod2, Tmpo, Tmprss13, Tmtc1, Tmx3, Tmx4,
Tnfrsf11b, Tnfrsf19, Tnfsf11, Tnfsf13b, Tnks, Tnks2, Tnni1, Tnrc6b, Tns3, Tom1l2, Tomm20l, Tomm22, Top2b, Tor1aip2, TP63, Tprg1, Tpx2, Trabd, Tram1, Tram2, Trappc13, Trdmt1, Trim13, Trim33, Trim35,
Trim40, Trim55, Trim58, Trim66, Trim9, Trio, Trmt10a, Trmt11, Trmt112, Trmt2a, Trmt9b, Trp53inp1, Trpm7, Trps1, Trub1, Tspan2, Ttbk2, Ttc1, Ttc29, TTC30A, Ttc9, Tubb1, Tubb3, Twf1, Twsg1,
Txndc5, Tyw2, U2af2, Uap1l1, Uba6, Ubash3b, Ube2a, Ube2d1, Ube2h, Ube2q2, Ube2v2, Ubiad1, Ubl3, Ubn2, Ubr1, Ubr4, Ubxn2b, Ucma, Ugt3a1, Uhrf2, Unc13b, Unc13c, Unc45b, Unc5c, Uqcc1,
Urm1, Usp15, Usp33, Usp38, Usp46, Usp5, Usp51, Usp9x, UTP14C, Uvrag, Vamp4, Vapa, Vapb, Vgll3, Vma22, Vps13b, Vps26b, Vps4b, Vsir, Vsnl1, Vta1, Vtcn1, Vti1a, Vwa1, Wasf2,
Wbp1, Wdr26, Wdr35, Wdr7, Wipf2, Wnk1, Wsb2, Wwp1, Wwp2, Xkr6, Xpo1, Xpo4, Xpr1, Xrn1, Xxylt1, Xylt1, Yes1, Yif1a, Yipf5, Ylpm1, Yod1, Ythdc2, Ywhah, Ywhaz, Zbed4,
Zbtb24, Zbtb37, Zbtb38, Zbtb41, Zbtb44, Zbtb6, Zbtb8os, Zc2hc1a, Zc3h12b, Zc3h12d, Zc3h15, Zc3h6, Zdhhc15, Zdhhc19, Zdhhc2, Zdhhc20, Zeb1, Zfand5, Zfp148, Zfp30, Zfp354a, Zfp418, Zfp512b, Zfp516, Zfp532,
Zfp583, Zfp641, Zfp655, Zfp668, Zfp687, Zfp689, Zfp69, Zfp704, Zfp706, Zfp711, Zfp82, Zfp865, Zfx, ZFY, Zfyve16, Zic3, Zkscan1, Zkscan2, Zkscan7, Zkscan8, Zmym2, Zmym4, Zmym5, Zmynd11, Zmynd19,
ZNF154, ZNF169, ZNF197, ZNF226, ZNF275, ZNF334, ZNF398, ZNF471, ZNF572, ZNF648, ZNF671, ZNF790, ZNF80, ZNF831, Znrf2, Zranb1, Zscan25, Zwilch, Zxdb, Zxdc
